Disease: granular corneal dystrophy 2
Species: Danio rerio
Database: Alliance of Genome Resources disease annotations
Description: An corneal granular dystrophy that is characterized by recurrent erosions and stellate or thorn-like opacification located in the cornea, hyaline and amyloid deposits in the stroma, and progressive vision loss later in life, and has material basis in autosomal dominant inheritance of mutation of transforming growth factor beta-induced gene on chromosome 5q31.1, which encodes keratoepithelin. Abnormalities lead to increased hyaline and amyloid protein deposition and disruption of the corneal surface.
Identifier: DOID:0060444
Synonyms: ACD; Avellino corneal dystrophy; CDA; CGD2; combined granular-lattice corneal dystrophies; combined granular-lattice corneal dystrophy
Parent terms: is a granular corneal dystrophy
Evidence codes: IEA electronic annotation

Associated genes (1):
- tgfbi (transforming growth factor, beta-induced): implicated via orthology, IEA based on TGFBI (Hsa)
